carboxylic acid binding
Homo sapiens, Harmonizome dataset GO Molecular Function Annotations 2023

Interacting selectively and non-covalently with a carboxylic acid, any organic acid containing one or more carboxyl (COOH) groups or anions (COO-). (Gene Ontology, GO_0031406)

Link: http://amigo.geneontology.org/amigo/term/GO:0031406
Set type: molecular function
Association: gene-molecular function associations from curated gene annotations
Measurement: association by literature curation

Genes (18):
AARS1, AARS2, AGXT, AKR1C1, AKR1C2, AMBP, ASS1, CASR, CCDC144A, DDAH1, DDAH2, EPDR1, HIF1AN, MAG, PCK1, PHYH, PSAP, RTN4R
